Organism: Danio rerio
Source: Gene Ontology annotations
Aspect: biological process
Evidence codes: IEA electronic annotation; ISS sequence or structural similarity

Genes annotated directly (2):
- rhbdf1b (rhomboid 5 homolog 1b (Drosophila)): involved in, IEA
- rhbdf1a (rhomboid 5 homolog 1a (Drosophila)): involved in, ISS

Further genes annotated to more specific terms (1):
- chga (chromogranin A)

GO term: negative regulation of protein secretion
Any process that stops, prevents, or reduces the frequency, rate or extent of the controlled release of a protein from a cell.
Identifier: GO:0050709
Synonyms: down regulation of protein secretion; down-regulation of protein secretion; downregulation of protein secretion
Parent terms: is a regulation of protein secretion; is a negative regulation of protein transport; is a negative regulation of secretion by cell
Regulates: negatively regulates protein secretion
Child terms with annotated genes: negative regulation of insulin secretion (1)
